Organism: Homo sapiens
Source: ChEA3 tissue library, ovary
Content: genes co-expressed with the factor in samples of this tissue

Co-expressed genes (300):
RBMS1P1, PIGV, TSEN2P1, RP11-96J15.1, RPL12P5, HMGB1P35, TPRX1P1, OR4Q2, RP3-389A20.2, RP1-48J14.1, ACTN4P2, AC092646.1, HOXC12, VN1R20P, PROP1, RP11-822E23.4, KRT18P67, RP11-359I18.1, CH507-210P18.3, RP11-597A11.3, EXOSC3P2, SIRT4, RP4-604A21.1, LEUTX, TAS2R60,
RP11-566K11.2, RP1-34L19.1, COX6A2, PPP1R11P2, ENTPD4, MTCYBP5, SGCG, FYRD1, RP11-101E5.7, AC026248.1, TRAV21, RP11-462H3.2, RP11-534L6.3, NDUFA9P1, OR8B7P, TP53TG3C, GHSR, TP53TG3E, SOX5P1, RP5-892F13.2, RP11-613E4.5, SIGLEC22P, DBN1, VDAC1P12, OSTF1P1,
AC103564.6, RP11-157G21.2, RP11-807E13.3, EIF4EP5, BRD7P1, OR5A2, RP11-488L18.3, RP11-33I11.3, RPL13AP6, EEF1A1P32, LLNLF-176F2.1, CRIPTOP7, OR51B4, AC069513.1, CCDC187, MTND5P16, RP11-144O23.22, ATP5MC1P7, BCL2L2, TSNAX, CTD-2132N18.3, SMARCE1P5, CYP4F35P, RP11-312J18.3, CALML5,
FAM81A, SPEM1, HS1BP3, RP11-75L1.2, WDR82P1, GU182352.1, GS1-115G20.2, TAS2R4, AC073850.6, DYNLL1P3, ZNF614, FATE1, CDK15, BNIP5, DCAF8, ATG4C, MTM1, CCNJL, RP11-120K18.3, AC008850.3, CLEC3B, LPAR6, RP11-493E3.1, FGL2, RP11-568J23.1,
YY2, AC087499.7, USP17L17, TNPO1, L34079.2, OR1H1P, DECR2, SPRYD7, OR4F13P, GAB1, EXOC6, FIP1L1, NLRP5, GDI2P2, TPM3P8, GLRX3P2, UTP14A, SMAD9, RNF215, REL, SUMO1P4, PLEKHG3, DNAH17, KRT8P48, FFAR4,
RP11-1166P10.1, IGLV4-60, RP1-228P16.7, HSD3B7, MTRF1LP2, ZNF524, RABEPK, RPS3AP5, PSMG4, NOL3, SLFNL1, TPRXL, CCL13, SLC9A5, SNX31, IL17RA, TRA2A, RP11-613M10.9, SCAND2P, CHRNA2, RP11-586D19.1, GJA4, GBGT1, SAMD3, PLIN2,
C3AR1, GINS4, RGS8, AP000687.1, TAF9BP1, ZNF615, EIF4A1P1, LYVE1, VIPR1, ANKRD17, USP17L21, RPL23AP66, KRT8P37, CDK5R1, PMM1, CLNK, SRP54-AS1, LMO7DN, TRBV7-2, MTND2P29, XAGE3, PTMAP8, SLC9A6, MUC5AC, CLVS2,
RPS2P1, CHCHD7, RPSAP45, LYPLA2P1, DNAH2, HADHB, CCDC140, PNMA5, DONSON, PSMD13, NXPH3, RP5-836E8.1, GUSBP12, LDLRAD2, VGLL3, SLC9A4, EFCAB13, ST20, CLEC10A, COL27A1, WFDC8, ZFP14, BCAS3, NPM1P41, HNRNPA1P70,
MRGBP, RP4-539M6.19, CLINT1, HLA-W, SMARCAL1, MPO, ABCF1, SCARA5, CABP1, ZNF764, CEACAMP10, TMEM255A, TCL1A, IGHV3-19, ZNF224, FPR2, SCIMP, DXO, ALOX15B, REXO1L12P, CTNNBL1, TRPM5, ATF2, CCDC197, OSBPL9,
MARCHF1, ACTBP1, RP11-325P15.1, AL590235.1, NSD3, RPS6KC1, TNFRSF11A, NHSL1, ACOT13, CYP2A7P1, SLFN12, NDUFA5P11, SLC16A14P1, C22orf39, RP11-498E11.2, RP11-467L19.11, TNRC18P1, CCDC174, LRRC49, PNPLA8, JADE3, METTL2A, RP11-665C16.9, USP37, RD3,
C2CD3, IL3RA, STRA8, FRRS1L, NFKB1, RP11-345K20.2, ANGPT2, TMF1, LIPT2, NOD1, SMIM29, AP2A2, GNB1, GPR42, PROSER3, CLBA1, ACTL11P, CLPSL1, RP11-277P12.6, UBE2V1P2, FCHSD1, IL15RA, RP11-392E22.5, KRT18P18, TSPAN19,
CEBPE, CLIP2, ANKRD39, SRRM1, GBP5, PABPC1P3, TRGV9, RP11-34P13.15, COX20P1, SMC1A, MAK16, PARN, C1QBPP2, DEFA5, ASNSP6, NUP88, EFNA4, RP1-102E24.1, MED6, RP11-286H14.4, ACVRL1, EP400P1, ZNF200, MAPDA, EIF2AK3

Transcription factor: ZNF354A (zinc finger protein 354A)
